Phenotype: Absence of the pulmonary valve
Species: Homo sapiens
Database: Human Phenotype Ontology gene annotations
Description: Refers to the specific combination of defects with a severely dysplastic pulmonary valve and massively dilated branch pulmonary arteries.
Identifier: HP:0005134
Synonyms: Absent pulmonary valve
Parent terms: is a Abnormal pulmonary valve morphology

Genes with this phenotype in their diseases (1):
- FLT4 (fms related receptor tyrosine kinase 4): congenital heart defects, multiple types, 7 (OMIM:618780)
